regulation of postsynaptic density protein 95 clustering
Rattus norvegicus, Gene Ontology annotations

Any process that modulates the frequency, rate or extent of postsynaptic density protein 95 clustering.

Identifier: GO:1902897
Synonyms: regulation of Dlg4 clustering; regulation of post-synaptic density protein 95 clustering; regulation of PSD-95 clustering
Parent terms: is a regulation of protein localization to membrane; is a regulation of postsynaptic density organization
Regulates: regulates postsynaptic density protein 95 clustering
Aspect: biological process
Evidence codes: IMP mutant phenotype; ISO sequence orthology

Genes annotated directly (5):
- Slc30a1 (solute carrier family 30 member 1): involved in, IMP PMID:25319628
- Dbn1 (drebrin 1): involved in, IMP PMID:12878700
- Cdh2 (cadherin 2): involved in, ISO
- Cript (CXXC repeat containing interactor of PDZ3 domain): involved in, IMP PMID:10570482
- Zmynd8 (zinc finger, MYND-type containing 8): involved in, IMP PMID:24117785
